Organism: Homo sapiens
Source: ChEA3 tissue library, prostate
Content: genes co-expressed with the factor in samples of this tissue

Co-expressed genes (300):
RFTN1, NAGK, CNRIP1, AMT, MYO7B, ELMOD3, PID1, LIMS2, OBSL1, COLQ, HAAO, CYS1, GLI2, FRZB, TCF7L1, SNTG2, ATP1B2, SIX2, SLC10A6, SPEG, UBA7, TSPYL3, IL17RE, CD34, PLEKHH2,
KLHDC8A, OXER1, EFHD1, PLB1, CLEC4F, TCF21, PLCD4, CX3CR1, NR2F1, TACR1, SCTR, MASP1, NEXN, SEMA4C, CCR3, GSTM5, GPR55, GNAI2, COL5A2, HYAL1, SLC23A3, LTBP1, SH3RF3, ESPNL, PLPP3,
MAST2, PLCL2, FTOP1, CRTAP, SYNPO, TIMP2, CCR5, SLC40A1, MFAP4, HOXD3, SLC6A1, DYSF, VPS26BP1, FBLN5, HOXD9, M1AP, CXCR2P1, RBMS1, DENND2A, CAND2, C1QTNF7, FZD7, SOD3, HNMT, RP11-33O4.2,
SLIT2, MAP3K19, UBE2FP1, RP11-456P18.2, WFDC1, TTLL3, ZNF692, ADPRH, CHRNA1, IGFBP4, CHN1, BIN3, SELP, MGST3, KRT8P15, CDK15, CPZ, OLFML1, ICOS, RNF207, ZBTB47, PRRX1, MIX23P3, JAM2, ZNF436,
ECRG4, HOXD4, POMC, CCRL2, PNPT1P1, ZAP70, RP11-694I15.7, ARHGAP25, AC008074.5, CTDSP1, GJC2, ASPRV1, LMCD1, PCOLCE2, AC093162.5, RP11-1029M24.4, ADGRF3, CLIP3, EXOC3L2, NONOP2, TMEM169, ZNF587P1, FBLN7, NXPH3, OR2W3,
NES, RBM6, RABL2A, CATSPERE, ZNF496, GMPPA, MXRA7, RPSAP22, SLC4A3, RAF1, GRM2, PJVK, AC138517.6, PALM, ADCY5, PDLIM7, FBLIM1, PRELP, CFAP65, CYP27A1, RBPMS, RPSAP18, OSBPL9, KANSL3, NLRC4,
TGFB1I1, SNORC, BOC, NYNRIN, RBM43, CCNL2, EMCN, MTCO1P21, FCHSD1, SERTAD4, NRP2, LYG1, NHLH1, AC006994.3, CCR2, ARHGEF33, RP13-1056D16.2, FGD5, RUFY4, KANK2, RXRG, SLAMF1, SHFL, TTC21A, MATN3,
PEAR1, RP11-949J7.8, RP11-462D18.2, CLK1, RHOQ, BTN3A1, RFX8, AC006011.4, AC079248.1, ANGPTL2, ARHGAP31, ANKRD53, FCGRT, BMP4, RP13-512J5.1, PTPN7, UBE2D3P2, RNF216P1, TMEM255B, MTND5P24, IL7R, HTRA3, AC013439.4, MAP10, AP000705.8,
DHRS3, RGS18, HSPB7, CCR9, CDCA4P4, SPMIP3, MMP2, FBLN2, GALM, TMEM278, SBSPON, CIRSR, CACHD1, FEZ2, KCNK2, NDNF, PODN, RP11-488L18.3, MCAM, IQCF1, EPHA4, CISH, RP11-287D1.3, FCRLA, LY75,
AC121251.1, USP4, TMEM127, CAPN10, ITPRIPL1, GSTM3P2, CD247, SERPING1, ECEL1, GAS6, NFATC4, DIPK2B, ATP5MC2P3, FILIP1L, HECW2, LOXL1, COL16A1, BST1, DTX3, SLC51A, RIIAD1, ITGA9, FASLG, CIMIP2C, RP11-395P16.1,
ZNF859P, TMCO4, CLEC3B, OR7E91P, IHO1, TMEM150A, PGM1, DCN, HCLS1, PCDHGC3, MTFR1L, OR2L5, CFH, PLEKHG5, SLC12A9, HSPE1P19, FAHD2CP, ABCG5, ATG7, NLRP1, ISLR, KCNMB1, WIPF1, SFRP2, AC009336.19,
TRAPPC12, GOLGA2P4, GIMAP1, RP5-934G17.6, HOXD1, ACTN1, FAM194C, GPR17, NPAS2, STAT4, AC105402.3, AC004980.9, TMUB2, CASQ2, FAM228A, IL18RAP, RPS21P1, CCR1, AC073410.1, TRAF5, ISL1, TVP23A, CDH11, TNFAIP6, RP11-312B8.2

Transcription factor: OSR1 (odd-skipped related transcription factor 1)
